# SUPT20H (SPT20 homolog, SAGA complex component)

Organism: Homo sapiens
Source: GTRD 20.06
Method: at least one ChIP-seq meta-cluster of the factor in the promoter, -1000 to +100 bp from the transcription start site

Bound genes (1477):
AAAS, AAR2, AARSD1, AASDH, ABCA11P, ABCB8, ABCB9, ABCF2, ABCF3, ABHD2, ABT1, AC004771.4, AC005523.1, AC008572.1, AC008897.2, AC010336.1, AC010504.1, AC011498.1, AC012313.9, AC013565.3, AC015795.1, AC016738.1, AC020922.4, AC022098.4, AC022509.4,
AC034102.3, AC067930.1, AC073389.1, AC084082.1, AC112220.2, AC211476.2, AC233992.3, AC245014.3, ACAD11, ACAD9, ACO2, ACOT13, ACOT8, ACOX3, ACP1, ACP2, ACSF3, ADAP2, ADAR, ADAT2, ADPGK, ADPRHL1, ADPRS, AGBL5, AGBL5-AS1,
AGPAT1, AHCYL2, AHSA1, AIRIM, AK2, AKAP8L, AL008635.1, AL031665.2, AL118558.3, AL121944.1, AL133551.1, AL139099.4, AL162171.1, AL353708.3, AL359878.1, AL360012.1, ALDH6A1, ALG1, ALG10, ALG10B, ALKBH3, ALKBH5, ALKBH7, AMN1, AMN1-AS1,
ANAPC15, ANAPC2, ANAPC5, ANKFY1, ANKHD1, ANKHD1-DT, ANKHD1-EIF4EBP3, ANKRD11, ANKRD16, ANKRD26, AP000350.5, AP2A1, AP2B1, AP2M1, AP2S1, AP3S1, AP3S2, AP5Z1, APBB3, APTX, AQR, AREL1, ARHGAP1, ARHGEF2, ARID3A,
ARMC1, ARMC6, ARRDC1-AS1, ATAD3B, ATG12, ATG5, ATP13A4, ATP5F1B, ATP5F1D, ATP5MF, ATP5MF-PTCD1, ATP5PD, ATP6V1C1, AURKAIP1, B4GALT5, B4GALT7, BANF1, BANP, BAP1, BBS1, BCKDHA, BECN1, BLOC1S1, BLOC1S3, BMF,
BMS1, BOD1, BOLA1, BORCS8, BPGM, BRCA1, BRF2, BRIX1, BTBD10, BTD, BUB1B, BUB3, BUD23, BYSL, C10orf88, C11orf58, C12orf43, C12orf60, C12orf76, C17orf75, C1D, C1orf74, C6orf52, C8orf33, C8orf44,
CACTIN, CALCOCO1, CAMKK2, CAMTA1, CANX, CAPZA1, CATSPERD, CCAR2, CCDC106, CCDC12, CCDC142, CCDC159, CCDC163, CCDC174, CCDC191, CCDC47, CCDC59, CCDC77, CCDC86, CCDC90B, CCDC97, CCHCR1, CCNA2, CCNK, CCNT1,
CCT4, CCT6B, CD69, CDADC1, CDC123, CDC23, CDC5L, CDCA3, CDCA8, CDK11A, CDK12, CDK5RAP1, CDKAL1, CDKN2C, CELF3, CENPA, CENPK, CENPL, CENPP, CENPQ, CENPW, CEP128, CEP250, CEP290, CFAP298,
CFAP298-TCP10L, CFAP410, CFAP90, CFAP99, CGGBP1, CHCHD3, CHCHD4, CHLSN, CHMP1B, CHMP4A, CHMP4B, CHRNB1, CHTOP, CHURC1, CHURC1-FNTB, CIAO2A, CIAPIN1, CIC, CIDECP1, CIITA, CKLF, CKLF-CMTM1, CLPB, CLPTM1L, CMBL,
CMTM3, CNOT1, CNOT3, CNPY2, COASY, COMMD1, COMMD2, COPB2, COPB2-DT, COPE, COPS2, COPS4, COPS5, COPS7B, COPS8, COPS8-DT, COPZ1, COQ4, COQ9, CORO7, COX16, CPSF1, CRBN, CREBBP, CROCCP2,
CRTC2, CSPP1, CSTPP1, CTNNA1, CTNNA1-AS1, CTU2, CUL4A, CWC25, CWC27, CWF19L1, CXorf38, CXXC1, CYB561D2, CYB5D1, CYTH2, DAGLB, DARS2, DCAF11, DCAF15, DCAF7, DCAKD, DCP1A, DCTN4, DCTN5, DCTPP1,
DCUN1D4, DDX19A, DDX19A-DT, DDX23, DDX41, DDX42, DDX49, DDX51, DDX55, DDX56, DENR, DHDDS, DHX33, DHX38, DMAP1, DNAAF10, DNAAF19, DNAJA3, DNAJB11, DNAJB12, DNAJC11, DNAJC18, DNAJC2, DNAJC21, DNAJC30,
DNAJC8, DNM2, DNTTIP2, DPF2, DPH3, DPM1, DPP9, DRC10, DRC3, DRG2, DSTYK, DUS2, DXO, DYNC1I2, DYNLT1, DYNLT2, DYRK1B, DZANK1, E2F4, ECD, EEF1A1, EEF1A1P23, EEF1D, EEFSEC, EFCAB7,
EFTUD2, EHMT1, EID2B, EIF1AD, EIF2AK3, EIF2AK3-DT, EIF2B4, EIF2D, EIF2S2, EIF3E, EIF3F, EIF4A1, ELOC, ELP4, EMC1, EMC10, EMC3, EMC4, EMC6, EMG1, EMG1-1, ENPP3, ENSA, ENSG00000064489, ENSG00000100101,
ENSG00000105793, ENSG00000119812, ENSG00000133961, ENSG00000144455, ENSG00000144785, ENSG00000163156, ENSG00000167774, ENSG00000174840, ENSG00000180385, ENSG00000181222, ENSG00000186301, ENSG00000188223, ENSG00000196826, ENSG00000197912, ENSG00000213904, ENSG00000215154, ENSG00000224505, ENSG00000226211, ENSG00000227775, ENSG00000228274, ENSG00000228293, ENSG00000228327, ENSG00000228956, ENSG00000230021, ENSG00000230310,
ENSG00000233396, ENSG00000233974, ENSG00000235790, ENSG00000237054, ENSG00000237436, ENSG00000239969, ENSG00000242073, ENSG00000243538, ENSG00000245958, ENSG00000246250, ENSG00000249282, ENSG00000250299, ENSG00000250600, ENSG00000251535, ENSG00000254692, ENSG00000254732, ENSG00000255139, ENSG00000255234, ENSG00000255508, ENSG00000255641, ENSG00000255819, ENSG00000256028, ENSG00000256632, ENSG00000256861, ENSG00000257155,
ENSG00000258311, ENSG00000258790, ENSG00000258924, ENSG00000259467, ENSG00000259522, ENSG00000259943, ENSG00000260233, ENSG00000260404, ENSG00000260475, ENSG00000260729, ENSG00000261067, ENSG00000261202, ENSG00000262099, ENSG00000263963, ENSG00000264772, ENSG00000264920, ENSG00000266708, ENSG00000267001, ENSG00000267002, ENSG00000267120, ENSG00000267282, ENSG00000267340, ENSG00000268400, ENSG00000268790, ENSG00000269590,
ENSG00000269921, ENSG00000270024, ENSG00000270775, ENSG00000271040, ENSG00000271853, ENSG00000271888, ENSG00000272205, ENSG00000272556, ENSG00000272645, ENSG00000272896, ENSG00000273015, ENSG00000274760, ENSG00000277602, ENSG00000278773, ENSG00000279407, ENSG00000279602, ENSG00000279901, ENSG00000280185, ENSG00000280440, ENSG00000283590, ENY2, ERAL1, ERCC5, ERCC6L2, ERCC6L2-AS1,
ERG28, ERGIC2, ERH, ERMARD, ERP44, ERVK3-1, EVI5L, EWSR1, EXOC8, EXOSC3, EXOSC5, EXOSC9, FAF1, FAHD1, FAM117A, FAM149B1, FAM162A, FAM185A, FAM187A, FAM220A, FAM222B, FAM228B, FAM76A, FAM91A1, FANCD2,
FARS2, FAU, FBH1, FBXL19, FBXL19-AS1, FBXL9P, FBXO15, FBXO22, FBXO24, FBXO45, FBXW9, FCF1, FDPS, FEM1A, FERRY3, FLAD1, FLJ30679, FMC1, FMC1-LUC7L2, FOXRED1, FRMD5, FRYL, FSBP, FZD1, G3BP1,
GALK2, GAN, GANC, GAR1, GAR1-DT, GARIN5A, GATAD2A, GATB, GATC, GBF1, GCDH, GDF5, GET3, GFM2, GHITM, GIN1, GK5, GLOD4, GLRX5, GNL1, GNPTG, GOLGA3, GPALPP1, GPAM, GPATCH3,
GPI, GPR108, GPRC5D-AS1, GPRIN2, GRAP2, GRK4, GSTCD, GTF2B, GTF2H1, GTF2H4, GTF2IP12, GTF2IRD1P1, GTF3A, GTF3C3, GTF3C5, GTPBP2, GTPBP3, GTPBP4, H2AZ2, H2AZ2-DT, H3-3B, HACL1, HAGH, HASPIN, HAX1,
HBP1, HBS1L, HDAC6, HDGF, HDGFL2, HELQ, HEMK2, HEXA, HEXA-AS1, HEXIM2, HIKESHI, HIRA, HMBOX1, HMGB1, HMGB3P22, HMGCR, HMGXB3, HNRNPA0, HNRNPA1, HNRNPC, HNRNPH3, HNRNPL, HNRNPUL1, HOXC5, HPS4,
HPS5, HSP90B1, HSPA5, HSPA5-DT, HSPA6, HSPB6, HSPD1, HSPE1, HSPE1-MOB4, HYCC2, IARS1, ICE1, IDH3B, IFRD2, IFT20, IFT27, IFT56, IFT74, IFT80, IFTAP, IGHMBP2, IK, ILF2, ILF3, ILF3-DT,
IMMP1L, ING3, INKA2, INO80B, INO80B-WBP1, INTS12, INTS14, INTS5, INTS9, INVS, IPO11, IPO4, IRGQ, ISG20L2, ISOC2, ISY1, ISY1-RAB43, ITGA7, ITGAE, ITGB3BP, JARID2, JMJD4, JRK, JUP, KANSL1,
KAT6A, KAT6B, KAT7, KATNB1, KBTBD4, KBTBD6, KBTBD6-DT, KCTD10, KCTD2, KCTD5, KDM5A, KHSRP, KIAA0232, KIAA0586, KIAA1143, KIF15, KLC4, KLHL20, KLRC2, KLRC4, KMT2A, KMT2D, KMT5C, KRR1, KRTCAP2,
LAMA1, LAMC1-AS1, LAMP1, LAMTOR5, LAMTOR5-AS1, LARP7, LARS1, LAS1L, LDLRAD4, LENG1, LGALS3BP, LIAS, LIN52, LINC01409, LINC01547, LINC02098, LINC02145, LINC02642, LINC02868, LINC02899, LINC03009, LMAN2, LMF2, LOC100507250, LOC100652758,
LOC105274304, LOC105372295, LOC105372430, LOC105372480, LOC124900257, LOC124900562, LOC124901405, LOC124904890, LOC124907725, LOC127814295, LONP1, LRCH4, LRP3, LRPPRC, LRRC14, LRRC27, LRRC40, LRSAM1, LSG1, LSM5, LSM7, LTN1, LYRM4, LYSMD1, LZIC,
MAD2L1BP, MAF1, MAFK, MAGOH, MAGOH-DT, MAGOHB, MAIP1, MAN2C1, MAP2K7, MAP3K11, MAP3K7, MAPKAPK5, MAPKAPK5-AS1, MARCHF6, MCEE, MCRS1, MDH1, MED1, MED18, MED20, MED23, MED24, MED27, MED6, MED9,
METTL15, METTL25, METTL25B, METTL4, METTL9, MGAT5, MIA3, MIR1289-1, MIR1538, MIR4279, MIR4479, MIR4507, MIR4526, MIR4538, MIR4539, MIR4727, MIR4757, MIR4999, MIR638, MIS18A, MITD1, MIX23, MKRN2, MKS1, MLST8,
MMACHC, MMUT, MNAT1, MOB4, MOCS3, MOK, MPDU1-AS1, MPHOSPH10, MPV17L2, MRM3, MRPL1, MRPL13, MRPL16, MRPL2, MRPL20, MRPL21, MRPL24, MRPL28, MRPL3, MRPL30, MRPL39, MRPL4, MRPL40, MRPL44, MRPL47,
MRPL48, MRPL49, MRPL53, MRPL55, MRPL57, MRPL9, MRPS17, MRPS18C, MRPS23, MRPS31, MRPS31P5, MRS2, MRTO4, MSMO1, MT-ND1, MT-RNR1, MT-TF, MT-TL1, MT-TP, MTBP, MTCO3P12, MTERF4, MTHFSD, MTIF2, MTMR9,
MTND4P24, MTND5P11, MTOR, MUL1, MVD, MVK, MYL11, MYPOP, MZT2B, NAA38, NAGPA, NAIF1, NAPG, NAT10, NBR1, NBR2, NCAPH2, NCBP2, NCBP2AS2, NDC1, NDC80, NDOR1, NDUFA12, NDUFA2, NDUFA3,
NDUFA7, NDUFAB1, NDUFAF1, NDUFAF8, NDUFB3, NDUFB5, NDUFB6, NDUFC2, NDUFC2-KCTD14, NDUFS3, NDUFS7, NDUFV3, NEMP1, NF2, NFAT5, NFATC2IP, NFE2L1, NFE2L1-DT, NFIC, NFKBIB, NFX1, NFYB, NGDN, NGF-AS1, NHLRC3,
NIF3L1, NIPSNAP2, NKAPD1, NKAPP1, NLK, NME1, NME1-NME2, NMNAT1, NMT1, NOC4L, NOL12, NOL8, NOL9, NOP14, NOP16, NOSIP, NPM3, NPRL2, NR1H2, NR1H3, NSA2, NSL1, NSMCE2, NSUN2, NT5C2,
NUBP2, NUBPL, NUDCD1, NUDT13, NUDT18, NUDT21, NUDT5, NUF2, NUFIP1, NUP107, NUP153, NUP155, NUP160, NUP214, NUP54, NVL, OAZ3, OGFOD1, OGFOD2, OPA1, OR5BJ1P, OSCAR, OXNAD1, P4HA3, PABIR1,
PABPN1, PAGR1, PAK1IP1, PALB2, PBX3, PCID2, PCLAF, PCNX3, PCYT1A, PDCD6, PDCD6IP, PDCD7, PDE4A, PDE6D, PDRG1, PDZD2, PEF1, PEMT, PER1, PET100, PEX1, PEX13, PEX3, PFKM, PHB2,
PHF12, PHF14, PHF5A, PHF7, PHLPP1, PHTF2, PIDD1, PIGG, PIGL, PIGT, PIH1D2, PIK3R4, PIPOX, PLAA, PLOD3, PMEL, PMS2CL, PMS2P3, PNO1, POLA2, POLDIP2, POLDIP3, POLE, POLG, POLG-DT,
POLR1F, POLR1G, POLR1H, POLR1HASP, POLR2K, POLR3E, POLR3F, POM121, POM121C, POMGNT1, POP4, POU2F1, PPIL3, PPIL4, PPIP5K2, PPM1B, PPP1R13L, PPP1R3F, PPP2R1A, PPP2R3C, PPP3CB, PPP3CB-AS1, PPP4R3B, PPP4R3B-DT, PPP6R1,
PPRC1, PPWD1, PRCC, PRDX1, PREB, PRKACA, PRKAR1A, PRKRIP1, PRMT1, PRMT5, PRMT5-DT, PRMT7, PRORP, PROSER1, PROSER3, PRPF18, PRPF31, PRPF40B, PRPF6, PRR3, PRRG2, PSCA, PSENEN, PSMB7, PSMC2,
PSMC3, PSMC4, PSMD5, PSME3, PSMF1, PSTK, PTCD1, PTPN21, PTPN23, PTPN23-DT, PUF60, PURB, PUS10, PWP1, PWWP2A, PXMP2, PXMP4, QRICH1, QTRT2, RAB11B, RAB11B-AS1, RAB18, RAB30, RAB30-DT, RAB35,
RAB35-AS1, RAB3D, RAB40C, RAB5B, RAB8A, RAD1, RAD18, RAD21, RAD23A, RAD51AP1, RAD9A, RALGAPA1, RANBP1, RANBP10, RANBP2, RANBP6, RBAK, RBAK-RBAKDN, RBBP5, RBM15, RBM15-AS1, RBM19, RBM23, RBM28, RBM39,
RBM42, RBM48, RCE1, RECQL4, RECQL5, RELA, REXO4, RFX1, RFX2, RFXANK, RGS1, RGS5, RHBDD3, RLF, RN7SKP175, RN7SL1, RNF121, RNF139, RNF139-DT, RNF166, RNF167, RNF5, RNU11, RNU5B-1, RNU5E-1,
RNU6-2, RNU6-231P, RNU6-418P, RNU6-92P, RNU6ATAC, RNU7-27P, RNVU1-14, RNVU1-31, RNVU1-6, ROPN1L, RPIA, RPL12, RPL17, RPL17-C18orf32, RPL18, RPL23, RPL23A, RPL24, RPL31, RPL36, RPL37, RPL5, RPL7L1, RPL9, RPLP2,
RPRD2, RPS11, RPS13, RPS18, RPS26, RPS28, RPS29, RPS6, RPS6KB1, RPS6KB2, RPS7, RPTOR, RPUSD2, RRM1, RRP15, RTEL1, RTEL1-TNFRSF6B, RTTN, RUVBL1, RXRB, SAFB, SAFB2, SAMHD1, SAP30BP, SAR1B,
SAYSD1, SCFD2, SEC11A, SEC13, SEC22B, SECISBP2, SELENOH, SELP, SENP1, SEPTIN7P13, SEPTIN7P2, SETD3, SF3A3, SF3B5, SF3B6, SFSWAP, SH3YL1, SHARPIN, SIN3A, SIRT2, SIVA1, SKA3, SKP2, SLC24A1, SLC25A11,
SLC25A25, SLC25A28, SLC25A42, SLC25A44, SLC27A5, SLC2A11, SLC33A1, SLC35A4, SLC35B1, SLC35E1, SLC39A3, SLC39A7, SLC39A9, SLC4A1AP, SLC7A6OS, SLX9, SMARCAD1, SMARCAD1-DT, SMARCD3, SMC3, SMC4, SMG6, SMG7, SMG7-AS1, SMG8,
SMIM7, SMPD4, SNAI3-AS1, SNAP47, SNHG10, SNORA21, SNORD12C, SNORD42B, SNORD58B, SNORD59A, SNRNP27, SNRPC, SNX1, SNX12, SNX15, SNX17, SOX6, SP1, SP2, SPAG7, SPAG8, SPC24, SPEF2, SPHK2, SPNS1,
SPON1, SPPL2B, SPRTN, SPSB3, SPTLC1, SPTLC2, SREBF2, SREK1IP1, SRFBP1, SRPRA, SRRD, SRRM5, SRSF1, SRSF10, SRSF11, SSBP1, SSNA1, SSU72, SSU72-AS1, ST3GAL2, ST7L, STAT3, STIP1, STK32C, STMN3,
STOML2, STRIP1, STT3A, STT3A-AS1, STX16, STX16-NPEPL1, STX18, STX18-AS1, STX4, STX5-DT, SUGP2, SUPT7L, SUPV3L1, SYNGR4, TACO1, TAF11, TARS1, TARS2, TAS1R1, TATDN3, TAX1BP3, TBC1D10B, TBC1D19, TBCCD1, TBL3,
TCERG1, TCF19, TCF3, TDP2, TEFM, TEPSIN, TFPT, THAP7, THAP7-AS1, TICRR, TIGD5, TIGD6, TIMM17A, TIMM21, TIMM22, TIMM29, TIMM9, TK2, TMA16, TMED2, TMEM101, TMEM106B, TMEM115, TMEM128, TMEM138,
TMEM141, TMEM143, TMEM160, TMEM18, TMEM183A, TMEM203, TMEM205, TMEM208, TMEM209, TMEM222, TMEM242, TMEM245, TMEM259, TMEM38A, TMEM39A, TMEM41A, TMEM41B, TMEM43, TMEM60, TMEM63C, TMEM70, TMEM87A, TMEM9, TMTC3, TNFAIP1,
TNPO3, TNRC6B, TOM1L2, TOMM22, TOMM40, TOMM6, TOP3B, TOR1AIP1, TPCN1, TPI1P2, TPP1, TPRA1, TRAF2, TRAPPC6A, TRIAP1, TRIM46, TRIP10, TRIP4, TRMT1, TRMT2A, TRMT44, TRMT61B, TRUB1, TRUB2, TSFM,
TSKU, TSKU-AS1, TSLIG2, TSLIG3B, TSN, TSNAXIP1, TSPAN31, TSR3, TSSC4, TTC1, TTC31, TTC41P, TTLL5, TUBB4B, TUBD1, TUT1, TXN2, TXNL1, TXNL4B, TYW5, U2AF1L4, U2SURP, U2SURP-AS1, UBA5, UBE2I,
UBE3B, UBLCP1, UBP1, UBQLN1, UBQLN1-AS1, UBR1, UBXN6, UNC45A, UNK, UQCC1, UQCC4, UQCC6, USP19, USP30, USP42, USP48, USP54, USPL1, UTP3, VANGL2, VARS2, VCP, VCPIP1, VIPAS39, VIRMA,
VIRMA-DT, VMA12, VPS25, VPS33A, VPS50, VPS51, VPS52, VPS9D1, VTI1A, VTRNA1-3, VWA5A, WASHC5, WBP11, WDPCP, WDR11, WDR11-DT, WDR24, WDR31, WDR36, WDR4, WDR43, WDR53, WDR70, WDR74, WDR75,
WDR83, WDR83OS, WEE2-AS1, WFDC1, WHR1, WNK1, WNT2B, XAB2, XNDC1N, XRCC2, XRCC3, XRCC5, YEATS4, YIPF2, YJU2, YJU2B, Y_RNA, ZBTB11, ZBTB17, ZBTB3, ZBTB35, ZBTB45, ZBTB6, ZC3H3, ZC3HC1,
ZDHHC6, ZFAND2A, ZFAND2A-DT, ZFAS1, ZFP1, ZFYVE1, ZFYVE21, ZFYVE28, ZGRF1, ZKSCAN4, ZMAT2, ZMPSTE24, ZNF12, ZNF141, ZNF143, ZNF143-AS1, ZNF165, ZNF17, ZNF225, ZNF225-AS1, ZNF26, ZNF263, ZNF268, ZNF276, ZNF341-AS1,
ZNF408, ZNF490, ZNF491, ZNF561, ZNF561-AS1, ZNF564, ZNF576, ZNF580, ZNF581, ZNF614, ZNF646, ZNF654, ZNF668, ZNF687, ZNF687-AS1, ZNF721, ZNF77, ZNF79, ZNF791, ZNF830, ZNF84, ZNF84-DT, ZNFX1, ZNHIT1, ZNRD2,
ZSWIM3, ZZZ3
